microRNA set: IL12RB2
Species: Homo sapiens
Database: miEAA, NPInter mature

microRNAs (1):
hsa-miR-625-3p
